tRNA 5-taurinomethyluridine synthase activity
Dictyostelium discoideum, Gene Ontology annotations

Catalysis of the reaction: 5,10-methylenetetrahydrofolate + taurine + GTP + H2O + uridine34 in tRNA + A = 7,8-dihydrofolate + GDP + phosphate + 5-taurinomethyluridine34 in tRNA + H+ + AH2.

Identifier: GO:0160236
Parent terms: is a transferase activity; is a catalytic activity, acting on a tRNA
Aspect: molecular function
Evidence codes: IBA biological aspect of ancestor

Genes annotated directly (1):
- DDB_G0289183 (hypothetical protein): contributes to, IBA
